Organism: Homo sapiens
Source: miEAA, miRPathDB GO Molecular function mature

microRNAs (2):
hsa-miR-133a-3p, hsa-miR-133b

microRNA set: GBD domain binding
